Leptosomus discolor: curated Gene Ontology annotations
Source: UniProt-GOA
Evidence codes: ISS sequence or structural similarity

DNA geometric change (biological process, GO:0032392)
- N330_01008 (High mobility group protein B3): involved in, ISS
- N330_08730 (High mobility group protein B2): involved in, ISS

absorption of visible light (biological process, GO:0016038)
- N330_03022 (Rhodopsin): involved in, ISS

calcium-mediated signaling (biological process, GO:0019722)
- N330_13353 (G-protein coupled receptors family 1 profile domain-containing protein): involved in, ISS

cellular response to light stimulus (biological process, GO:0071482)
- N330_02487 (G-protein coupled receptors family 1 profile domain-containing protein): involved in, ISS

courtship behavior (biological process, GO:0007619)
- N330_04942 (Tyrosine 3-monooxygenase): involved in, ISS

defense response to Gram-negative bacterium (biological process, GO:0050829)
- N330_08730: involved in, ISS

defense response to Gram-positive bacterium (biological process, GO:0050830)
- N330_08730: involved in, ISS

endochondral bone morphogenesis (biological process, GO:0060350)
- N330_04114 (Bone morphogenetic protein receptor type-2): involved in, ISS

epithelial to mesenchymal transition involved in endocardial cushion formation (biological process, GO:0003198)
- N330_04056 (Ribosome receptor lysine/proline rich domain-containing protein): involved in, ISS

grooming behavior (biological process, GO:0007625)
- N330_04942: involved in, ISS

inflammatory response to antigenic stimulus (biological process, GO:0002437)
- N330_08730: involved in, ISS

light absorption (biological process, GO:0016037)
- N330_03022: involved in, ISS

mRNA stabilization (biological process, GO:0048255)
- N330_13061 (Glucagon / GIP / secretin / VIP family domain-containing protein): involved in, ISS

mesenchyme migration (biological process, GO:0090131)
- N330_08574 (Actin, alpha cardiac muscle 1): involved in, ISS

muscle cell proliferation (biological process, GO:0033002)
- N330_03171 (Growth/differentiation factor 8): involved in, ISS

negative regulation of appetite (biological process, GO:0032099)
- N330_13566 (Glucagon / GIP / secretin / VIP family domain-containing protein): involved in, ISS

negative regulation of gene expression (biological process, GO:0010629)
- N330_12846 (Hepatocyte growth factor): involved in, ISS (occurs in skeletal muscle satellite cell); involved in, ISS
- N330_08730: involved in, ISS

negative regulation of myoblast proliferation (biological process, GO:2000818)
- N330_03171: involved in, ISS

negative regulation of satellite cell differentiation (biological process, GO:1902725)
- N330_12846: involved in, ISS
- N330_03171: involved in, ISS

negative regulation of skeletal muscle satellite cell proliferation (biological process, GO:1902723)
- N330_03171: involved in, ISS

phototransduction, visible light (biological process, GO:0007603)
- N330_02487: involved in, ISS

positive regulation of DNA-templated transcription (biological process, GO:0045893)
- N330_10549 (Aryl hydrocarbon receptor): involved in, ISS

positive regulation of cartilage development (biological process, GO:0061036)
- N330_04114: involved in, ISS

positive regulation of gene expression (biological process, GO:0010628)
- N330_12846: involved in, ISS (occurs in skeletal muscle satellite cell); involved in, ISS
- N330_08574: involved in, ISS (has input UniProtKB:E1C3A6)
- N330_08730: involved in, ISS

positive regulation of protein phosphorylation (biological process, GO:0001934)
- N330_12846: involved in, ISS (occurs in skeletal muscle satellite cell)

positive regulation of skeletal muscle satellite cell proliferation (biological process, GO:1902724)
- N330_12846: involved in, ISS

prolactin secretion (biological process, GO:0070459)
- N330_13061: involved in, ISS

proteoglycan biosynthetic process (biological process, GO:0030166)
- N330_04114: involved in, ISS

regulation of neurogenesis (biological process, GO:0050767)
- N330_08730: involved in, ISS

regulation of stem cell proliferation (biological process, GO:0072091)
- N330_08730: involved in, ISS

response to antibiotic (biological process, GO:0046677)
- N330_05883 (Histidine kinase/HSP90-like ATPase domain-containing protein): involved in, ISS

response to cold (biological process, GO:0009409)
- N330_09286 (60 kDa heat shock protein, mitochondrial): involved in, ISS
- N330_05883: involved in, ISS

response to growth hormone (biological process, GO:0060416)
- N330_04942: involved in, ISS (occurs in brain)

response to heat (biological process, GO:0009408)
- N330_14144 (Glucocorticoid receptor): involved in, ISS
- N330_05883: involved in, ISS

response to lipopolysaccharide (biological process, GO:0032496)
- N330_08730: involved in, ISS

response to xenobiotic stimulus (biological process, GO:0009410)
- N330_10549: involved in, ISS

sarcomere organization (biological process, GO:0045214)
- N330_07362 (Alpha-actinin-1): involved in, ISS (occurs in skeletal muscle myoblast)

skeletal muscle fiber development (biological process, GO:0048741)
- N330_07362: involved in, ISS (occurs in skeletal muscle myoblast)

skeletal muscle satellite cell migration (biological process, GO:1902766)
- N330_10545 (Transforming protein RhoA): involved in, ISS

social behavior (biological process, GO:0035176)
- N330_04942: involved in, ISS

vocalization behavior (biological process, GO:0071625)
- N330_04942: involved in, ISS

wound healing, spreading of cells (biological process, GO:0044319)
- N330_10545: involved in, ISS

DNA binding, bending (molecular function, GO:0008301)
- N330_01008: enables, ISS
- N330_08730: enables, ISS

G protein-coupled photoreceptor activity (molecular function, GO:0008020)
- N330_02487: enables, ISS

G protein-coupled receptor activity (molecular function, GO:0004930)
- N330_13353: enables, ISS

RNA polymerase II cis-regulatory region sequence-specific DNA binding (molecular function, GO:0000978)
- N330_01175 (Nuclear respiratory factor 1 NLS/DNA-binding dimerisation domain-containing protein): enables, ISS

all-trans-retinyl-ester hydrolase, 11-cis retinol forming activity (molecular function, GO:0052885)
- N330_02266 (Retinoid isomerohydrolase): enables, ISS

alpha-actinin binding (molecular function, GO:0051393)
- N330_07362: enables, ISS

carbon monoxide binding (molecular function, GO:0070025)
- N330_10156 (superoxide dismutase): enables, ISS

cardiolipin binding (molecular function, GO:1901612)
- N330_02266: enables, ISS

cis-regulatory region sequence-specific DNA binding (molecular function, GO:0000987)
- N330_08730: enables, ISS

four-way junction DNA binding (molecular function, GO:0000400)
- N330_01008: enables, ISS
- N330_08730: enables, ISS

nuclear receptor activity (molecular function, GO:0004879)
- N330_10549: enables, ISS

oxygen binding (molecular function, GO:0019825)
- N330_10156: enables, ISS

peptide hormone binding (molecular function, GO:0017046)
- N330_13353: enables, ISS

phosphatidylcholine binding (molecular function, GO:0031210)
- N330_02266: enables, ISS

phosphatidylinositol-4,5-bisphosphate phospholipase C activity (molecular function, GO:0004435)
- N330_03677 (Phosphoinositide phospholipase C): enables, ISS

phosphatidylserine binding (molecular function, GO:0001786)
- N330_02266: enables, ISS

protein homodimerization activity (molecular function, GO:0042803)
- N330_01175: enables, ISS
- N330_07362: enables, ISS

transmembrane signaling receptor activity (molecular function, GO:0004888)
- N330_13353: enables, ISS

tyrosine 3-monooxygenase activity (molecular function, GO:0004511)
- N330_04942: enables, ISS

vinculin binding (molecular function, GO:0017166)
- N330_07362: enables, ISS
- N330_01095 (Paxillin): enables, ISS

axon (cellular component, GO:0030424)
- N330_02487: located in, ISS

bicellular tight junction (cellular component, GO:0005923)
- N330_07362: located in, ISS

brush border (cellular component, GO:0005903)
- N330_14213 (Vinculin): located in, ISS

cell body (cellular component, GO:0044297)
- N330_08574: located in, ISS (part of mesenchymal stem cell)

cell leading edge (cellular component, GO:0031252)
- N330_07362: located in, ISS

chromatin (cellular component, GO:0000785)
- N330_08730: located in, ISS

cytoplasm (cellular component, GO:0005737)
- N330_14144: located in, ISS
- N330_07658 (Aquaporin-5): located in, ISS (part of crypt of Lieberkuhn of jejunum)
- N330_10549: located in, ISS
- N330_08574: located in, ISS (part of mesenchymal stem cell)
- N330_08730: located in, ISS
- N330_05883: located in, ISS
- N330_10156: located in, ISS (part of pigmented layer of retina; part of outer plexiform layer of retina; part of retinal ganglion cell; part of camera-type eye photoreceptor cell)
- N330_04942: located in, ISS (part of adrenal medulla)

cytoskeleton (cellular component, GO:0005856)
- N330_08799 (Actin, cytoplasmic 1): located in, ISS
- N330_04092 (Actin, cytoplasmic type 5): located in, ISS

dense body (cellular component, GO:0097433)
- N330_08799: located in, ISS
- N330_04092: located in, ISS
- N330_07362: located in, ISS

extracellular region (cellular component, GO:0005576)
- N330_07128 (Thyroglobulin type-1 domain-containing protein): located in, ISS
- N330_08730: located in, ISS
- N330_04056: located in, ISS
- N330_03171: located in, ISS

filopodium (cellular component, GO:0030175)
- N330_08574: located in, ISS (part of mesenchymal stem cell)

focal adhesion (cellular component, GO:0005925)
- N330_08799: located in, ISS
- N330_04092: located in, ISS
- N330_07362: located in, ISS
- N330_01095: located in, ISS

inner dense plaque of desmosome (cellular component, GO:0090637)
- N330_07362: located in, ISS
- N330_14213: located in, ISS

lamellipodium (cellular component, GO:0030027)
- N330_08574: located in, ISS (part of mesenchymal stem cell)
- N330_07362: located in, ISS

lateral plasma membrane (cellular component, GO:0016328)
- N330_07362: located in, ISS

membrane (cellular component, GO:0016020)
- N330_02266: located in, ISS

nucleus (cellular component, GO:0005634)
- N330_05096 (Actin-related protein 6): located in, ISS
- N330_14144: located in, ISS
- N330_01175: located in, ISS
- N330_10549: located in, ISS
- N330_08730: located in, ISS
- N330_05883: located in, ISS
- N330_10960 (Prospero domain-containing protein): located in, ISS

outer dense plaque of desmosome (cellular component, GO:0090636)
- N330_07362: located in, ISS
- N330_14213: located in, ISS

perikaryon (cellular component, GO:0043204)
- N330_02487: located in, ISS

perinuclear region of cytoplasm (cellular component, GO:0048471)
- N330_04056: located in, ISS

plasma membrane (cellular component, GO:0005886)
- N330_08799: located in, ISS
- N330_04092: located in, ISS
- N330_13353: located in, ISS
- N330_14213: located in, ISS
- N330_09519 (Protein kinase C alpha type): located in, ISS
- N330_01095: located in, ISS

sarcolemma (cellular component, GO:0042383)
- N330_07362: located in, ISS

secretory granule (cellular component, GO:0030141)
- N330_04056: located in, ISS

smooth muscle dense body (cellular component, GO:0030486)
- N330_07362: located in, ISS

stress fiber (cellular component, GO:0001725)
- N330_07362: located in, ISS
- N330_01095: located in, ISS

terminal web (cellular component, GO:1990357)
- N330_07362: located in, ISS
- N330_14213: located in, ISS

zonula adherens (cellular component, GO:0005915)
- N330_07362: located in, ISS
- N330_14213: located in, ISS
